Kinase: PKG1 iso2/PRKG1
Species: Homo sapiens
Database: PTMsigDB
Category: kinase substrate sites curated by PhosphoSitePlus

Substrates and sites (4):
- PAK1 (p21 (RAC1) activated kinase 1): S21
- LASP1 (LIM and SH3 protein 1): S146
- PRKG1 (protein kinase cGMP-dependent 1): S65; S81
- HSPB1 (heat shock protein family B (small) member 1): T143; S15; S82; S78
